Disease: autoimmune hepatitis
Species: Rattus norvegicus
Database: Rat Genome Database disease ontology annotations
Description: An autoimmune disease of gastrointestinal tract that results in inflammation located in liver caused by the body's immune system attacking the liver cells.
Identifier: DOID:2048
Synonyms: autoimmune chronic active hepatitis; autoimmune chronic hepatitides; Autoimmune Chronic Hepatitis; autoimmune hepatitides; autoimmune hepatitis with centrilobular necrosis
Parent terms: is a autoimmune disease of gastrointestinal tract; is a Chronic Hepatitis
Evidence codes: IDA direct assay; ISO sequence orthology

Genes annotated directly (42):
- Faslg (Fas ligand): treatment, ISO PMID:28551553
- Fas (Fas cell surface death receptor): ISO PMID:26429926 | treatment, ISO PMID:28551553
- Il10 (interleukin 10): ISO from CTD PMID:21227906
- C1s (complement C1s): ISO from CTD PMID:11390518
- Adipoq (adiponectin, C1Q and collagen domain containing): ISO PMID:19301087
- Dnase1 (deoxyribonuclease 1): ISO PMID:28263100
- Il5 (interleukin 5): ISO from CTD PMID:21227906
- Vegfa (vascular endothelial growth factor A): ISO PMID:26615570
- F2 (coagulation factor II, thrombin): ISO PMID:20821236 | disease progression, ISO PMID:21711423
- Ccl5 (C-C motif chemokine ligand 5): ISO from CTD PMID:21227906
- Mir223 (microRNA 223): ISO PMID:31826604 | treatment, ISO PMID:29145157
- Cd274 (CD274 molecule): ISO PMID:19781375
- Hras (HRas proto-oncogene, GTPase): ISO PMID:9195373
- Aldob (aldolase, fructose-bisphosphate B): ISO from CTD PMID:16115720
- Tgfb1 (transforming growth factor, beta 1): ISO from CTD PMID:21227906
- Mir155 (microRNA 155): ISO PMID:29420849 | treatment, ISO PMID:30290123
- Lep (leptin): ISO from CTD PMID:21227906
- RT1-Bb (RT1 class II, locus Bb): ISO PMID:17050030; ISO PMID:20007077
- Vdr (vitamin D receptor): ISO from GAD PMID:15118671 | susceptibility, ISO PMID:15683428
- Il22 (interleukin 22): ISO from CTD PMID:21227906
- Il4 (interleukin 4): ISO from CTD PMID:21227906; ISO PMID:30034292 | susceptibility, ISO PMID:26735262 | treatment, ISO PMID:30034292
- Il6 (interleukin 6): ISO from CTD PMID:21227906
- Il21 (interleukin 21): exacerbates, ISO PMID:27386263
- Cxcl1 (C-X-C motif chemokine ligand 1): ISO from CTD PMID:21227906
- Ifng (interferon gamma): ISO from CTD PMID:21227906
- Ccl2 (C-C motif chemokine ligand 2): ISO from CTD PMID:21227906
- Tnf (tumor necrosis factor): ISO PMID:9047083
- Pdia3 (protein disulfide isomerase family A, member 3): IDA PMID:20208391; ISO PMID:20208391
- RT1-Hb-ps1 (RT1 class II, locus Hb, pseudogene 1): susceptibility, ISO PMID:30093645
- Il18 (interleukin 18): ISO from CTD PMID:21227906
- Stat4 (signal transducer and activator of transcription 4): susceptibility, ISO PMID:28977835
- Cxcl3 (C-X-C motif chemokine ligand 3): ISO from CTD PMID:21227906
- Zfhx3 (zinc finger homeobox 3): ISO PMID:20534899
- Pdcd1 (programmed cell death 1): ISO PMID:19781375; ISO PMID:23869988
- Cyp2d3 (cytochrome P450, family 2, subfamily d, polypeptide 3): ISO PMID:3186722
- Cyp2d4 (cytochrome P450, family 2, subfamily d, polypeptide 4): ISO PMID:10435724
- Il9 (interleukin 9): ISO from CTD PMID:21227906
- Il13 (interleukin 13): ISO from CTD PMID:21227906
- Il2 (interleukin 2): ISO from CTD PMID:21227906; ISO PMID:29233784 | disease progression, ISO PMID:29323192
- RT1-Db1 (RT1 class II, locus Db1): ISO PMID:11182227; ISO PMID:17050030 | susceptibility, ISO PMID:10573514; ISO PMID:15763345
- Ctla4 (cytotoxic T-lymphocyte-associated protein 4): susceptibility, ISO PMID:30320190
- Pdcd1lg2 (programmed cell death 1 ligand 2): ISO PMID:19781375
